Organism: Homo sapiens
Source: Enrichr library CellMarker 2024
Set type: marker genes of a cell type
Resource: http://bio-bigdata.hrbmu.edu.cn/CellMarker/

Genes (25):
- FCER1G (Fc epsilon receptor Ig)
- C1QC (complement C1q C chain)
- FABP5 (fatty acid binding protein 5)
- FOLR2 (folate receptor beta)
- GLUL (glutamate-ammonia ligase)
- CD68 (CD68 molecule)
- FCGR1A (Fc gamma receptor Ia)
- HMOX1 (heme oxygenase 1)
- CD5L (CD5 molecule like)
- FCGR2A (Fc gamma receptor IIa)
- FABP4 (fatty acid binding protein 4)
- NUPR1 (nuclear protein 1, transcriptional regulator)
- CD14 (CD14 molecule)
- CD33 (CD33 molecule)
- CD163 (CD163 molecule)
- MS4A4A (membrane spanning 4-domains A4A)
- APOE (apolipoprotein E)
- MRC1 (mannose receptor C-type 1)
- SLC40A1 (solute carrier family 40 member 1)
- C1QA (complement C1q A chain)
- SELENOP (selenoprotein P)
- MARCO (macrophage receptor with collagenous structure)
- C1QB (complement C1q B chain)
- FTL (ferritin light chain)
- LGMN (legumain)

Gene list: Macrophage Spleen Human
